posterior wing margin
Drosophila melanogaster, Alliance of Genome Resources curated wild-type expression

Wing margin of the posterior compartment of the wing.

Identifier: FBbt:00027001
Parent terms: is a section of wing margin

Genes expressed here (2):
- E(spl)m6-BFM (Enhancer of split m6, Bearded family member): (pupal stage P6, RNA in situ) PMID:10903170
- sens (senseless): (pupal stage P5, immunohistochemistry) PMID:25393278; (prepupal stage P4, immunohistochemistry) PMID:25393278
